# Unfavorable prognostic genes in Pancreatic Adenocarcinoma (validation) (part 1 of 2)

Organism: Homo sapiens
Source: Human Protein Atlas

Genes (1041):
- A2ML1: (validated, p 3.17e-4)
- A4GALT: (potential, p 1.86e-5)
- AAK1: (potential, p 9.11e-4)
- ABCA7: (potential, p 3.23e-5)
- ABL2: (potential, p 5.35e-7)
- ABRACL: (potential, p 4.46e-4)
- ACAP1: (potential, p 7.71e-4)
- ACAP3: (potential, p 7.92e-4)
- ACSL6: (potential, p 2.34e-4)
- ADAM17: (potential, p 5.32e-7)
- ADGRF4: (validated, p 4.67e-4)
- ADGRG6: (validated, p 6.89e-4)
- ADGRV1: (potential, p 7.97e-4)
- ADM: (potential, p 2.15e-4)
- AFAP1L1: (potential, p 4.53e-6)
- AGER: (potential, p 5.01e-4)
- AGO2: (potential, p 1.48e-4)
- AGPAT4: (potential, p 6.83e-4)
- AKAP10: (potential, p 2.62e-4)
- AKAP8L: (potential, p 3.69e-4)
- ALB: (potential, p 8.71e-4)
- ALG10: (potential, p 5.93e-4)
- ALPK1: (potential, p 9.06e-4)
- ALS2: (potential, p 4.64e-4)
- ANAPC10: (potential, p 1.81e-4)
- ANAPC7: (potential, p 4.78e-4)
- ANGPTL4: (potential, p 1.72e-4)
- ANKIB1: (potential, p 2.04e-4)
- ANKLE2: (potential, p 1.08e-5)
- ANKRD1: (potential, p 1.29e-5)
- ANKRD11: (potential, p 4.17e-5)
- ANKRD13D: (potential, p 2.30e-4)
- ANKRD27: (potential, p 2.97e-4)
- ANKRD36: (potential, p 7.37e-4)
- ANLN: (validated, p 1.76e-5)
- AP1G1: (potential, p 4.16e-5)
- AP3S1: (validated, p 1.58e-4)
- APCDD1L (APC down-regulated 1 like): (validated, p 8.07e-4)
- APCS (amyloid P component, serum): (potential, p 1.18e-5)
- APOBEC3G: (potential, p 1.89e-4)
- ARAP2: (potential, p 1.32e-6)
- AREG: (validated, p 4.30e-4)
- ARFGAP1: (potential, p 5.73e-4)
- ARFRP1: (potential, p 9.14e-4)
- ARHGAP17 (Rho GTPase activating protein 17): (potential, p 5.66e-5)
- ARHGAP18: (validated, p 3.65e-4)
- ARHGAP19: (potential, p 1.63e-4)
- ARHGAP29: (potential, p 1.34e-4)
- ARHGAP40: (potential, p 1.72e-6)
- ARHGEF19: (potential, p 5.35e-4)
- ARID3A: (potential, p 8.53e-4)
- ARL17B: (potential, p 7.18e-4)
- ARL6IP6: (potential, p 3.82e-4)
- ARPC4-TTLL3: (potential, p 1.59e-4)
- ASAP1: (potential, p 9.20e-4)
- ASAP2: (validated, p 1.81e-5)
- ASXL1: (potential, p 4.45e-4)
- ATAD2: (potential, p 4.41e-4)
- ATAD5: (potential, p 5.38e-4)
- ATF7IP: (potential, p 3.50e-4)
- ATG12: (potential, p 1.61e-4)
- ATG4B: (potential, p 2.45e-5)
- ATM: (potential, p 4.46e-4)
- ATP13A3: (validated, p 9.25e-4)
- ATP6V1C1: (potential, p 3.03e-5)
- ATP6V1D: (potential, p 7.58e-4)
- ATP8B3: (potential, p 8.63e-4)
- ATXN2: (potential, p 6.42e-4)
- ATXN2L: (potential, p 3.80e-4)
- AUP1: (potential, p 8.88e-4)
- AZIN1: (potential, p 2.28e-4)
- B3GNT5: (validated, p 2.55e-4)
- B4GALNT4: (potential, p 3.34e-4)
- BAALC: (potential, p 5.44e-4)
- BANP: (potential, p 7.63e-4)
- BAZ2A: (potential, p 1.63e-4)
- BBOX1: (potential, p 4.52e-5)
- BCAP29: (potential, p 6.13e-4)
- BCAR3: (validated, p 7.04e-4)
- BCL9L: (potential, p 8.34e-4)
- BCO2 (beta-carotene oxygenase 2): (potential, p 8.66e-4)
- BCORL1: (potential, p 2.26e-5)
- BET1: (potential, p 6.60e-4)
- BIRC2: (potential, p 7.24e-5)
- BIRC6: (potential, p 6.11e-4)
- BMAL1: (potential, p 1.89e-5)
- BMAL2: (validated, p 5.68e-6)
- BMF: (potential, p 5.33e-4)
- BNIP2: (potential, p 8.63e-5)
- BOD1: (potential, p 1.68e-6)
- BOLA2-SMG1P6: (potential, p 2.01e-4)
- BRCA2: (potential, p 3.60e-6)
- BUD31: (potential, p 4.39e-5)
- BZW1: (validated, p 5.18e-4)
- C11orf58: (potential, p 5.56e-4)
- C12orf76: (potential, p 8.24e-4)
- C16orf46: (potential, p 5.86e-5)
- C17orf75: (potential, p 2.25e-4)
- C18orf54: (potential, p 1.12e-4)
- C1orf35 (chromosome 1 open reading frame 35): (potential, p 5.43e-4)
- C1orf52: (potential, p 9.06e-7)
- C1QTNF6: (potential, p 2.92e-4)
- C2orf76: (potential, p 6.34e-5)
- C5AR2: (potential, p 3.24e-4)
- C5orf22: (validated, p 3.44e-5)
- C5orf34: (potential, p 7.76e-4)
- C8orf76: (potential, p 5.64e-6)
- C8orf82: (potential, p 6.74e-4)
- CABLES2: (potential, p 2.63e-4)
- CAPNS2: (potential, p 2.88e-4)
- CAPRIN2: (potential, p 1.11e-5)
- CASP14: (validated, p 6.41e-4)
- CASP8AP2: (potential, p 9.21e-4)
- CATSPER1: (potential, p 6.38e-5)
- CBS: (potential, p 1.03e-5)
- CCAR1: (potential, p 3.95e-4)
- CCDC102B: (potential, p 1.48e-4)
- CCDC15: (potential, p 1.71e-4)
- CCDC150: (potential, p 1.88e-4)
- CCDC77: (potential, p 4.38e-4)
- CCDC82: (potential, p 4.26e-4)
- CCDC88A: (potential, p 3.26e-4)
- CCDC91: (potential, p 4.50e-5)
- CCDC93: (potential, p 4.46e-4)
- CCNE2: (potential, p 5.46e-4)
- CCNH: (potential, p 7.26e-4)
- CCNJL: (potential, p 1.48e-4)
- CCNYL1: (potential, p 2.85e-5)
- CD276: (potential, p 2.02e-4)
- CD58: (validated, p 3.32e-4)
- CD70: (potential, p 3.56e-4)
- CD80: (potential, p 9.01e-5)
- CDA: (validated, p 5.36e-4)
- CDC27: (validated, p 4.12e-5)
- CDC6: (validated, p 2.90e-4)
- CDCA2: (potential, p 8.97e-4)
- CDCA3: (validated, p 1.76e-4)
- CDK1: (validated, p 2.44e-4)
- CDK5RAP1: (potential, p 7.99e-5)
- CDK6: (validated, p 5.59e-6)
- CDKL4: (potential, p 8.52e-4)
- CDT1: (potential, p 3.66e-4)
- CEBPZ (CCAAT enhancer binding protein zeta): (potential, p 4.28e-5)
- CEL: (potential, p 1.23e-4)
- CELSR1: (potential, p 1.28e-5)
- CENPK: (potential, p 1.67e-4)
- CENPO: (potential, p 5.64e-4)
- CEP128: (potential, p 8.89e-4)
- CEP131: (potential, p 4.96e-4)
- CEP164: (potential, p 7.98e-4)
- CEP170: (potential, p 7.93e-5)
- CEP250: (potential, p 1.33e-4)
- CEP295NL: (potential, p 5.86e-5)
- CEP44: (potential, p 8.06e-5)
- CEP57L1: (potential, p 1.97e-5)
- CEP63: (potential, p 6.24e-4)
- CEP89: (potential, p 1.49e-4)
- CERS5: (potential, p 5.47e-4)
- CFAP126: (potential, p 1.68e-4)
- CFAP20DC: (potential, p 4.47e-4)
- CFAP251: (potential, p 7.43e-5)
- CFAP96: (potential, p 7.12e-4)
- CFDP1: (potential, p 2.63e-7)
- CGAS: (potential, p 9.80e-4)
- CHCHD7: (potential, p 1.76e-4)
- CHD2: (potential, p 8.06e-5)
- CHKB: (potential, p 6.30e-5)
- CHORDC1: (potential, p 3.00e-9)
- CHRNB1: (potential, p 2.06e-4)
- CIMAP1B: (potential, p 8.35e-4)
- CIP2A (cellular inhibitor of PP2A): (validated, p 2.50e-4)
- CITED2: (potential, p 1.51e-4)
- CKAP2L: (validated, p 1.08e-4)
- CLASP1: (potential, p 9.52e-4)
- CLCF1: (potential, p 2.05e-4)
- CLEC16A: (potential, p 7.74e-5)
- CLMB: (validated, p 8.36e-8)
- CLN8: (potential, p 4.05e-4)
- CLXN: (potential, p 2.80e-4)
- CMKLR2: (potential, p 8.87e-4)
- CNOT1: (potential, p 2.75e-4)
- CNOT2: (potential, p 3.67e-4)
- CNTLN: (potential, p 3.75e-4)
- COG7: (potential, p 1.31e-4)
- COL13A1: (potential, p 9.81e-5)
- COL22A1 (collagen type XXII alpha 1 chain): (potential, p 7.44e-4)
- COL4A4: (potential, p 1.49e-4)
- COL7A1: (validated, p 2.78e-4)
- COMMD2: (validated, p 4.59e-4)
- COX19: (potential, p 4.58e-5)
- CPA2: (potential, p 8.49e-4)
- CPA4: (potential, p 5.25e-5)
- CPAMD8: (potential, p 6.69e-4)
- CPLANE1: (potential, p 1.73e-4)
- CPNE1 (copine 1): (validated, p 3.48e-5)
- CPNE8: (potential, p 9.60e-5)
- CPOX: (potential, p 8.34e-4)
- CPSF4: (potential, p 1.71e-5)
- CREB1 (cAMP responsive element binding protein 1): (potential, p 1.09e-4)
- CREBZF: (potential, p 1.35e-4)
- CRLF1: (potential, p 1.93e-5)
- CRYBG1: (validated, p 7.37e-4)
- CSAD: (potential, p 9.89e-4)
- CSNK1D: (potential, p 1.34e-5)
- CTDSPL2: (potential, p 2.66e-4)
- CWC15: (potential, p 4.46e-6)
- CWF19L1 (CWF19 like cell cycle control factor 1): (potential, p 3.54e-5)
- CWF19L2: (potential, p 1.46e-4)
- CXCL1: (potential, p 3.67e-4)
- CXCL6: (potential, p 7.23e-5)
- CYP24A1: (potential, p 1.02e-4)
- CYP27C1: (validated, p 4.03e-6)
- CYRIB (CYFIP related Rac1 interactor B): (potential, p 2.69e-4)
- CYTH4: (potential, p 8.15e-5)
- DARS1: (potential, p 9.14e-4)
- DBF4B: (potential, p 2.23e-4)
- DCBLD1: (potential, p 3.44e-4)
- DCBLD2: (validated, p 1.81e-5)
- DCUN1D5: (potential, p 2.55e-4)
- DDIT4: (validated, p 1.95e-4)
- DDX27 (DEAD-box helicase 27): (potential, p 6.42e-5)
- DDX47: (potential, p 1.73e-4)
- DDX5: (potential, p 1.59e-4)
- DENND2C: (potential, p 9.32e-5)
- DENND3: (potential, p 8.75e-4)
- DERA: (validated, p 8.21e-4)
- DERL2: (potential, p 1.34e-4)
- DGKZ: (potential, p 1.65e-5)
- DHX36 (DEAH-box helicase 36): (potential, p 6.55e-4)
- DHX38: (potential, p 3.26e-4)
- DIAPH1: (validated, p 3.79e-4)
- DIP2B: (potential, p 8.95e-5)
- DISP2: (potential, p 1.63e-4)
- DKK1 (dickkopf Wnt signaling pathway inhibitor 1): (validated, p 3.13e-5)
- DLG5: (potential, p 5.49e-5)
- DLGAP4: (potential, p 5.68e-4)
- DLGAP5: (validated, p 6.12e-4)
- DMKN: (potential, p 1.48e-5)
- DNA2: (potential, p 8.63e-4)
- DNAAF1: (potential, p 4.78e-4)
- DNAAF19: (potential, p 9.42e-4)
- DNAH11: (potential, p 1.46e-6)
- DNAH17: (potential, p 1.08e-4)
- DNAH5: (potential, p 8.91e-4)
- DNAH9: (potential, p 6.75e-4)
- DNAJB2 (DnaJ heat shock protein family (Hsp40) member B2): (potential, p 5.71e-4)
- DNAJB9: (potential, p 2.74e-4)
- DNAJC13: (potential, p 6.35e-4)
- DNAJC25: (potential, p 5.33e-4)
- DNAJC5: (potential, p 3.71e-4)
- DNAJC7: (potential, p 3.09e-5)
- DNMT3B: (potential, p 5.87e-4)
- DOT1L: (potential, p 6.87e-4)
- DPP9: (potential, p 1.56e-5)
- DPY19L4: (potential, p 8.23e-4)
- DSC3: (potential, p 1.10e-4)
- DUOXA1: (potential, p 2.77e-4)
- DUS2: (potential, p 5.50e-5)
- DYNC1I2: (potential, p 5.45e-4)
- DYNLL1: (potential, p 5.55e-5)
- E2F7: (potential, p 1.07e-4)
- EBPL: (potential, p 5.31e-5)
- EGF: (potential, p 8.39e-4)
- EGFR: (potential, p 4.42e-5)
- EIF1AD: (potential, p 2.75e-4)
- EIF3E: (potential, p 3.09e-6)
- EIF5B: (potential, p 7.18e-4)
- ELFN2: (potential, p 5.31e-4)
- ELL2: (potential, p 3.21e-6)
- ELOC: (potential, p 3.89e-5)
- EME1: (potential, p 1.18e-4)
- ENKUR: (potential, p 2.38e-4)
- ENO2: (potential, p 6.28e-4)
- EPN2: (potential, p 7.39e-4)
- EPOR: (potential, p 5.13e-4)
- EPS15L1: (potential, p 1.61e-4)
- EPS8: (validated, p 3.68e-5)
- EPSTI1: (validated, p 3.87e-4)
- ERCC3: (potential, p 3.34e-4)
- EREG: (validated, p 3.99e-4)
- ERGIC2: (validated, p 1.02e-4)
- ERRFI1 (ERBB receptor feedback inhibitor 1): (potential, p 8.05e-5)
- ESF1: (potential, p 5.22e-4)
- ESPL1: (potential, p 3.50e-4)
- ETNK2 (ethanolamine kinase 2): (potential, p 3.87e-4)
- ETS1 (ETS proto-oncogene 1, transcription factor): (potential, p 8.96e-4)
- EXOSC8: (potential, p 7.16e-5)
- FADS1: (potential, p 3.79e-4)
- FAM114A2: (potential, p 6.91e-4)
- FAM131C (family with sequence similarity 131 member C): (potential, p 9.02e-5)
- FAM193B: (potential, p 2.38e-4)
- FAM20A: (potential, p 3.75e-4)
- FAM234B: (potential, p 1.60e-4)
- FAM91A1: (potential, p 5.42e-5)
- FANCB: (potential, p 2.66e-4)
- FANCM: (potential, p 2.92e-4)
- FBRS: (potential, p 9.21e-4)
- FBXL2: (potential, p 2.86e-5)
- FBXO24: (potential, p 5.02e-4)
- FBXO45: (potential, p 8.16e-4)
- FBXO5: (potential, p 2.63e-4)
- FCHSD1: (potential, p 3.88e-4)
- FER: (potential, p 2.39e-4)
- FERRY3: (potential, p 2.44e-4)
- FGA: (potential, p 7.62e-6)
- FGB: (potential, p 3.44e-9)
- FGFR1OP2 (FGFR1 oncogene partner 2): (potential, p 2.83e-4)
- FGG: (potential, p 3.59e-5)
- FHOD1: (potential, p 5.40e-4)
- FIRRM: (validated, p 1.65e-4)
- FLOT1: (potential, p 3.20e-5)
- FMNL1: (potential, p 7.77e-4)
- FNBP4: (potential, p 3.78e-4)
- FNDC3B: (validated, p 1.22e-4)
- FOSL1: (validated, p 6.00e-4)
- FOXD1: (potential, p 1.00e-4)
- FOXJ1: (potential, p 5.53e-4)
- FOXM1: (validated, p 1.94e-4)
- FOXN2 (forkhead box N2): (potential, p 1.33e-4)
- FRMD5: (validated, p 4.28e-4)
- FSCN1: (potential, p 7.69e-5)
- FSD1 (fibronectin type III and SPRY domain containing 1): (potential, p 6.12e-4)
- FUOM: (potential, p 4.42e-5)
- FXR1: (potential, p 3.84e-4)
- FYB1: (potential, p 2.11e-4)
- FZD6: (validated, p 3.59e-6)
- G0S2: (potential, p 6.79e-4)
- G2E3: (potential, p 1.58e-4)
- GABPB1: (potential, p 4.58e-4)
- GABRE: (potential, p 1.12e-4)
- GCNA: (potential, p 8.64e-4)
- GCSH (glycine cleavage system protein H): (potential, p 2.76e-5)
- GFM2: (potential, p 4.35e-4)
- GGA2: (potential, p 2.39e-4)
- GGA3: (potential, p 8.63e-4)
- GGH: (potential, p 5.81e-4)
- GIGYF1: (potential, p 9.45e-4)
- GIN1: (potential, p 1.32e-5)
- GJB6: (potential, p 1.13e-4)
- GMPS: (validated, p 3.90e-4)
- GOLGA8A: (potential, p 8.15e-4)
- GOLGA8B: (potential, p 6.32e-4)
- GOLT1B: (potential, p 8.34e-7)
- GOPC: (potential, p 4.14e-4)
- GORAB: (potential, p 8.71e-4)
- GOSR2: (potential, p 5.82e-4)
- GPCPD1: (potential, p 1.52e-5)
- GPN3: (potential, p 6.15e-4)
- GPR19: (potential, p 1.69e-5)
- GPR37: (potential, p 8.70e-4)
- GPR87: (validated, p 2.69e-4)
- GPSM1: (potential, p 7.85e-4)
- GREB1L: (validated, p 5.23e-6)
- GREP1: (potential, p 1.26e-5)
- GSDMC: (potential, p 8.26e-5)
- GSPT2: (potential, p 4.76e-4)
- GSTCD: (potential, p 5.35e-4)
- GSTT2B: (potential, p 1.71e-4)
- GTPBP2: (potential, p 3.52e-4)
- GTPBP4: (potential, p 2.29e-6)
- HDAC6: (potential, p 7.50e-4)
- HEBP1: (validated, p 9.19e-4)
- HECTD4: (potential, p 5.66e-4)
- HIC2: (potential, p 3.06e-4)
- HK3: (potential, p 9.70e-4)
- HMGA2: (validated, p 2.00e-6)
- HMGB1: (validated, p 7.67e-4)
- HMGXB4: (potential, p 7.55e-5)
- HMMR: (validated, p 9.43e-4)
- HOXC10: (potential, p 7.75e-4)
- HPX: (potential, p 5.22e-4)
- HRAS: (potential, p 3.61e-4)
- HROB: (validated, p 1.42e-4)
- HSDL1: (potential, p 1.28e-4)
- HSF1: (potential, p 6.58e-4)
- HSP90AA1: (potential, p 5.35e-5)
- HSP90B1: (potential, p 5.04e-4)
- HSPA1A: (potential, p 5.83e-4)
- HSPA6: (potential, p 9.66e-6)
- HSPD1: (potential, p 1.63e-4)
- HSPH1 (heat shock protein family H (Hsp110) member 1): (potential, p 1.13e-6)
- HUS1: (potential, p 8.13e-4)
- HYDIN: (potential, p 2.10e-4)
- ICAM5: (potential, p 6.33e-4)
- ICE1: (potential, p 3.74e-4)
- IFI44L: (potential, p 1.96e-4)
- IFRD1: (potential, p 6.73e-5)
- IGDCC4: (potential, p 4.95e-4)
- IGF2BP2: (validated, p 4.04e-6)
- IGFBP1: (potential, p 5.59e-7)
- IL11: (validated, p 8.40e-4)
- IL15: (potential, p 4.70e-4)
- IL18: (validated, p 1.19e-4)
- IL18BP: (potential, p 2.45e-4)
- IL2RA: (potential, p 8.26e-4)
- IL31RA: (potential, p 3.29e-5)
- ILKAP: (potential, p 4.28e-5)
- INPPL1 (inositol polyphosphate phosphatase like 1): (potential, p 9.60e-4)
- INSIG2: (validated, p 4.88e-4)
- INTS13: (validated, p 2.85e-5)
- INTS4: (potential, p 3.02e-4)
- INTS6: (potential, p 3.70e-4)
- IPO11: (potential, p 1.42e-5)
- IRAK2: (validated, p 3.99e-4)
- IRF4: (potential, p 8.43e-4)
- ITCH: (potential, p 5.27e-7)
- ITGA3: (validated, p 2.27e-5)
- ITPRIPL1 (ITPRIP like 1): (potential, p 3.93e-4)
- IWS1: (potential, p 4.27e-4)
- JAK3: (potential, p 2.50e-4)
- JARID2 (jumonji and AT-rich interaction domain containing 2): (potential, p 5.89e-4)
- JRK: (potential, p 8.42e-4)
- KANSL1: (potential, p 3.40e-4)
- KANSL2: (potential, p 8.02e-5)
- KANSL3: (potential, p 3.94e-4)
- KATNBL1: (potential, p 3.81e-5)
- KCNG1: (potential, p 1.20e-4)
- KCNIP2: (potential, p 4.49e-4)
- KDM2A (lysine demethylase 2A): (potential, p 4.66e-4)
- KDM5A: (potential, p 3.51e-4)
- KIAA1549L: (potential, p 7.72e-4)
- KIF18A: (validated, p 4.29e-6)
- KIF19: (potential, p 4.20e-4)
- KIF20B: (validated, p 3.64e-7)
- KIF23: (validated, p 9.51e-5)
- KIF2A: (potential, p 1.16e-4)
- KIF3A (kinesin family member 3A): (potential, p 1.66e-4)
- KIFC3: (potential, p 1.64e-5)
- KIN: (potential, p 6.11e-4)
- KISS1: (potential, p 3.43e-5)
- KLC3: (potential, p 3.41e-4)
- KLHDC7B: (potential, p 4.14e-4)
- KLHL7: (potential, p 9.25e-4)
- KLK11 (kallikrein related peptidase 11): (validated, p 7.90e-4)
- KMT5B: (potential, p 6.17e-4)
- KNSTRN: (validated, p 4.08e-4)
- KNTC1: (potential, p 6.40e-4)
- KPNB1: (potential, p 7.58e-5)
- KRABD4: (potential, p 7.13e-4)
- KRIT1: (potential, p 3.48e-4)
- KRT10: (potential, p 1.62e-5)
- KRT17: (potential, p 6.71e-4)
- KRT5: (potential, p 4.11e-4)
- KRT6A: (potential, p 4.05e-4)
- KRT6B: (potential, p 4.09e-4)
- KRT6C: (potential, p 7.78e-4)
- KRT7: (validated, p 4.51e-4)
- KYNU (kynureninase): (potential, p 6.85e-5)
- L3MBTL1: (potential, p 4.30e-4)
- LAMA5: (potential, p 3.87e-5)
- LAMC3: (potential, p 6.22e-4)
- LAMP3: (potential, p 5.75e-4)
- LARP1: (potential, p 2.33e-4)
- LAT: (potential, p 1.30e-5)
- LCP1: (potential, p 7.47e-4)
- LDHA: (validated, p 7.22e-4)
- LEMD2 (LEM domain nuclear envelope protein 2): (potential, p 3.27e-5)
- LENG8: (potential, p 2.12e-4)
- LILRB5: (potential, p 3.15e-4)
- LIN52: (potential, p 5.06e-4)
- LIN7A: (potential, p 5.46e-4)
- LMBR1L: (potential, p 9.34e-5)
- LOC122539214: (potential, p 8.53e-5)
- LRIF1: (potential, p 3.05e-4)
- LRRC23: (potential, p 2.50e-4)
- LRRFIP1: (potential, p 3.37e-4)
- LTV1 (LTV1 ribosome biogenesis factor): (potential, p 8.75e-4)
- LVRN: (potential, p 5.62e-7)
- LYPD2: (potential, p 1.76e-5)
- LYPD3 (LY6/PLAUR domain containing 3): (potential, p 5.87e-5)
- LYPLA1 (lysophospholipase 1): (validated, p 9.32e-4)
- MAD1L1: (potential, p 2.00e-4)
- MAD2L1: (potential, p 8.77e-4)
- MAGOHB: (potential, p 4.75e-4)
- MAN2C1: (potential, p 1.07e-4)
- MAP2K3: (potential, p 7.60e-5)
- MAP2K4: (potential, p 9.36e-4)
- MAP3K14: (potential, p 2.46e-4)
- MAP3K4: (potential, p 7.62e-5)
- MAP4K4: (potential, p 5.78e-7)
- MAPK11: (potential, p 3.06e-4)
- MAPK15: (potential, p 3.73e-4)
- MAPK8: (potential, p 4.29e-5)
- MAPK8IP3: (potential, p 2.35e-4)
- MAPKBP1: (potential, p 1.09e-4)
- MARCHF6: (potential, p 5.89e-4)
- MARCHF7 (membrane associated ring-CH-type finger 7): (potential, p 7.63e-4)
- MB: (potential, p 5.43e-4)
- MCFD2: (potential, p 1.48e-4)
- MCM10: (validated, p 1.11e-4)
- MDC1: (potential, p 9.90e-4)
- MDM2 (MDM2 proto-oncogene): (validated, p 2.89e-5)
- MEAK7: (validated, p 3.58e-7)
- MED1: (potential, p 5.39e-5)
- MED10: (potential, p 6.28e-4)
- MED24: (potential, p 7.26e-4)
- MED31: (potential, p 1.16e-4)
- MED6 (mediator complex subunit 6): (potential, p 2.51e-5)
- MELTF: (potential, p 1.61e-4)
- METTL22: (potential, p 6.97e-4)
- MFAP3: (potential, p 3.36e-4)
- MFSD8: (potential, p 1.38e-5)
- MGST1: (potential, p 4.87e-4)
- MICALL1: (potential, p 6.89e-4)
- MICB (MHC class I polypeptide-related sequence B): (potential, p 9.69e-4)
- MIMS1: (potential, p 3.39e-4)
- MIX23: (validated, p 3.14e-4)
- MLKL: (potential, p 3.47e-5)
- MLLT10: (potential, p 5.22e-5)
- MLST8: (potential, p 5.43e-4)
- MMD: (potential, p 7.42e-5)
- MMP13: (potential, p 1.16e-4)
- MMS22L (MMS22 like, DNA repair protein): (potential, p 2.30e-4)
- MNAT1: (potential, p 5.94e-4)
- MOGAT3: (potential, p 4.59e-4)
- MORF4L1: (potential, p 7.30e-4)
- MOSMO: (potential, p 2.25e-4)
- MOV10: (potential, p 5.44e-4)
- MPHOSPH6: (potential, p 1.70e-6)
- MPZL3: (potential, p 5.15e-5)
- MRPL13: (validated, p 1.26e-5)
- MRPL22: (validated, p 1.61e-4)
